Organism: Mus musculus
Source: miEAA, miRTarBase mature

microRNAs (15):
- mmu-let-7b-5p
- mmu-miR-129-5p
- mmu-miR-149-5p
- mmu-miR-17-5p
- mmu-miR-181a-5p
- mmu-miR-19b-3p
- mmu-miR-3082-3p
- mmu-miR-3086-3p
- mmu-miR-3092-3p
- mmu-miR-329-3p
- mmu-miR-340-5p
- mmu-miR-342-3p
- mmu-miR-362-3p
- mmu-miR-377-3p
- mmu-miR-434-3p

microRNA set: Cadm2
